Organism: Homo sapiens
Source: MSigDB 2026.2.Hs, GO biological process

Members (27):
ACIN1, ACVR1C, BAX, BLCAP, BOK, CAPN10, CASP3, CDK5RAP3, CECR2, CIDEA, DEDD2, DFFA, DFFB, DICER1, DNASE1L3, DNASE2, DNASE2B, ENDOG, ERN2, EXOG, FOXL2, GPER1, HNF1A, IL6, NME1,
TOP2A, VPS54

Gene set: GOBP_CELLULAR_COMPONENT_DISASSEMBLY_INVOLVED_IN_EXECUTION_PHASE_OF_APOPTOSIS
cellular component disassembly involved in execution phase of apoptosis
Exact source: GO:0006921
